# cell fate commitment

Organism: Mus musculus
Source: Gene Ontology annotations
Aspect: biological process
Evidence codes: IBA biological aspect of ancestor; IDA direct assay; IEA electronic annotation; IGI genetic interaction; IMP mutant phenotype

The cellular developmental process by which a cell establishes the intrinsic character of a cell or tissue region irreversibly committing it to a particular fate.

Genes annotated directly (56):
- Barhl2 (BarH like homeobox 2): acts upstream of or within, IDA (occurs in retina inner nuclear layer) PMID:14998930
- Bmp2 (bone morphogenetic protein 2): acts upstream of or within, IMP PMID:12421925
- Bmp4 (bone morphogenetic protein 4): acts upstream of or within, IDA PMID:12421925
- Casp3 (caspase 3): acts upstream of or within, IMP (occurs in embryo) PMID:15068794
- Dll1 (delta like canonical Notch ligand 1): involved in, IEA
- Erbb4 (erb-b2 receptor tyrosine kinase 4): acts upstream of or within, IDA (occurs in pancreas body islets of Langerhans) PMID:12399441
- Ext1 (exostosin glycosyltransferase 1): acts upstream of or within, IMP PMID:20022960
- Eya1 (EYA transcriptional coactivator and phosphatase 1): acts upstream of or within, IMP (occurs in otic pit epithelium) PMID:15817220; IMP (occurs in metanephric mesenchyme) PMID:16018995
- Fgf8 (fibroblast growth factor 8): acts upstream of or within, IGI with Spry2 (occurs in organ of Corti) PMID:15809037
- Fgfr2 (fibroblast growth factor receptor 2): acts upstream of or within, IDA (occurs in cerebral cortex) PMID:15509736; IMP PMID:16989802
- Gap43 (growth associated protein 43): acts upstream of or within, IMP PMID:15234344
- Gas1 (growth arrest specific 1): acts upstream of or within, IMP PMID:11456441; IGI with Shh (occurs in neural tube floor plate) PMID:17504941; IMP (occurs in neural tube floor plate) PMID:17504941
- Gdf7 (growth differentiation factor 7): acts upstream of or within, IDA (occurs in future spinal cord neural crest) PMID:15883363
- Gfi1 (growth factor independent 1 transcription repressor): acts upstream of or within, IMP (occurs in crypt of lieberkuhn) PMID:16230531
- Hes1 (hes family bHLH transcription factor 1): acts upstream of or within, IMP (occurs in lung) PMID:10952889
- Hey2 (hairy/enhancer-of-split related with YRPW motif 2): acts upstream of or within, IMP PMID:19154718
- Hoxa2 (homeobox A2): acts upstream of or within, IMP (occurs in 2nd branchial arch mesenchyme derived from neural crest) PMID:7903600; IMP (occurs in 2nd branchial arch mesenchyme derived from neural crest) PMID:7903601
- Kdm6b (KDM1 lysine (K)-specific demethylase 6B): acts upstream of or within, IMP PMID:18716661
- Kdr (kinase insert domain protein receptor): acts upstream of or within, IMP PMID:12569129
- Mef2c (myocyte enhancer factor 2C): acts upstream of or within, IMP PMID:19169261
- Mitf (melanogenesis associated transcription factor): acts upstream of or within, IMP PMID:15576400
- Neurod1 (neurogenic differentiation 1): acts upstream of or within, IGI with Neurod4 (occurs in retina layer) PMID:11861467
- Neurod4 (neurogenic differentiation 4): acts upstream of or within, IGI with Neurod1 (occurs in retina layer) PMID:11032813
- Neurog1 (neurogenin 1): acts upstream of or within, IGI with Neurog2 (occurs in cerebral cortex) PMID:15229646
- Neurog2 (neurogenin 2): acts upstream of or within, IGI with Neurog1 (occurs in cerebral cortex) PMID:15229646
- Nodal (nodal growth differentiation factor): acts upstream of or within, IMP PMID:12842913
- Notch1 (notch 1): acts upstream of or within, IMP (occurs in crypt of lieberkuhn; results in commitment to enterocyte) PMID:16107537 | involved in, IEA
- Nr2e1 (nuclear receptor subfamily 2, group E, member 1): acts upstream of or within, IGI with Pax6 (occurs in cerebral cortex) PMID:15229646
- Onecut1 (one cut domain, family member 1): acts upstream of or within, IGI with Onecut2 (occurs in hepatic duct) PMID:16103213
- Onecut2 (one cut domain, family member 2): acts upstream of or within, IGI with Onecut1 (occurs in hepatic duct) PMID:16103213
- Otx2 (orthodenticle homeobox 2): acts upstream of or within, IMP (occurs in future midbrain) PMID:15105370
- Pax6 (paired box 6): acts upstream of or within, IGI with Nr2e1 (occurs in cerebral cortex) PMID:15229646; IMP (occurs in cerebral cortex ventricular layer) PMID:15878992
- Pml (promyelocytic leukemia): acts upstream of or within, IMP (occurs in mammary gland epithelium) PMID:19261859
- Pou5f1 (POU domain, class 5, transcription factor 1): acts upstream of or within, IMP (occurs in epiblast) PMID:9814708
- Pparg (peroxisome proliferator activated receptor gamma): acts upstream of or within, IGI with Tgfb1i1 PMID:15687259; IMP PMID:24703703
- Prdm1 (PR domain containing 1, with ZNF domain): acts upstream of or within, IMP (occurs in primordial germ cell of yolk sac) PMID:15750184; IMP (occurs in primordial germ cell of yolk sac) PMID:15937476 | involved in, IBA
- Prox1 (prospero homeobox 1): involved in, IEA
- Prox2 (prospero homeobox 2): involved in, IEA
- Ptf1a (pancreas specific transcription factor, 1a): acts upstream of or within, IMP (occurs in pancreas) PMID:12185368; IMP (occurs in pancreas) PMID:17938243
- Rbpj (recombination signal binding protein for immunoglobulin kappa J region): acts upstream of or within, IMP (occurs in adenohypophysis) PMID:17015435
- Ror2 (receptor tyrosine kinase-like orphan receptor 2): acts upstream of or within, IMP PMID:20660756
- Shh (sonic hedgehog signaling molecule): acts upstream of or within, IGI with Gas1 (occurs in neural tube floor plate) PMID:17504941
- Smad2 (SMAD family member 2): acts upstream of or within, IMP PMID:12842913
- Sox2 (SRY (sex determining region Y)-box 2): acts upstream of or within, IDA PMID:18374910
- Sox5 (SRY (sex determining region Y)-box 5): acts upstream of or within, IGI with Sox6 (occurs in thoracic vertebral cartilage condensation) PMID:15634692 | involved in, IBA
- Sox6 (SRY (sex determining region Y)-box 6): acts upstream of or within, IGI with Sox5 (occurs in thoracic vertebral cartilage condensation) PMID:15634692 | involved in, IBA
- Sox8 (SRY (sex determining region Y)-box 8): acts upstream of or within, IGI with Sox9 (occurs in spinal cord mantle layer) PMID:15893981
- Sox9 (SRY (sex determining region Y)-box 9): acts upstream of or within, IGI with Sox8 (occurs in spinal cord mantle layer) PMID:15893981
- Spry2 (sprouty RTK signaling antagonist 2): acts upstream of or within, IGI with Fgf8 (occurs in organ of Corti) PMID:15809037; IMP (occurs in organ of Corti) PMID:15809037
- Tal1 (T cell acute lymphocytic leukemia 1): acts upstream of or within, IMP PMID:12569129
- Tbx19 (T-box 19): acts upstream of or within, IMP PMID:12651892
- Tead4 (TEA domain family member 4): acts upstream of or within, IDA PMID:22529382
- Tgfb1i1 (transforming growth factor beta 1 induced transcript 1): acts upstream of or within, IGI with Pparg PMID:15687259
- Tlx1 (T cell leukemia, homeobox 1): acts upstream of or within, IMP (occurs in spleen primordium) PMID:11356032
- Vsx2 (visual system homeobox 2): acts upstream of or within, IMP (occurs in neural retinal epithelium) PMID:15576400
- Wnt4 (WNT family member 4): acts upstream of or within, IMP (occurs in adenohypophysis) PMID:18351662 | involved in, IBA

Genes annotated directly: involved in, IBA (26):
- Gata1 (GATA binding protein 1)
- Gata2 (GATA binding protein 2)
- Gata3 (GATA binding protein 3)
- Gata4 (GATA binding protein 4)
- Gata5 (GATA binding protein 5)
- Gata6 (GATA binding protein 6)
- Prdm11 (PR domain containing 11)
- Sox13 (SRY (sex determining region Y)-box 13)
- Wnt1 (WNT family member 1)
- Wnt10a (WNT family member 10A)
- Wnt10b (WNT family member 10B)
- Wnt11 (WNT family member 11)
- Wnt16 (WNT family member 16)
- Wnt2 (WNT family member 2)
- Wnt2b (wingless-type MMTV integration siteWNT)
- Wnt3 (WNT family member 3)
- Wnt3a (WNT family member 3A)
- Wnt5a (WNT family member 5A)
- Wnt5b (WNT family member 5B)
- Wnt6 (WNT family member 6)
- Wnt7a (WNT family member 7A)
- Wnt7b (WNT family member 7B)
- Wnt8a (WNT family member 8A)
- Wnt8b (WNT family member 8B)
- Wnt9a (WNT family member 9A)
- Wnt9b (WNT family member 9B)

Further genes annotated to more specific terms (200):
Tox, Ctr9, Tgfb1, Cyld, Atoh1, Foxi3, Kctd9, Six2, Scart1, Lats2, Eomes, Hoxa11, Rhoa, Nfia, Prrx1, Nr2f2, Gsx2, Ctnnb1, Ihh, Bcl2, Fkbp8, Gbx1, Slamf6, Nfe2l1, Smad4,
Cdon, Prkdc, Smad1, Il6ra, Smarca4, Tgfbr1, Ednra, Ntf3, Acvr1, Pou4f1, Dlx1, Dll4, Tlx3, Tbx4, Hoxd10, Foxa2, Sox17, Ptch2, Batf, Chrdl1, Isl1, Stat6, Cdc42, Foxp3, Atoh7,
Tbx6, Myt1l, Sox18, Lhx3, Cyp26b1, Nfib, Tbx18, Dmrta2, Ehmt2, Epas1, Sox1, Paf1, Id2, Ostn, Otud5, Hand1, Chrd, Tbx15, Foxg1, Foxa1, Scart2, Nkx6-3, Tbx20, Itgb1, Isl2,
Tead3, Trp53, Ptch1, Runx1, Hes5, Elf5, Ntf5, Foxn1, Gli2, Prdm12, Bmpr2, Hoxc10, Nkx2-1, Fgf10, Abcg2, Lhx6, Dbx1, Sertm2, Myl2, Sh3pxd2b, Nkx2-5, Blvrb, Tcf7l2, Hnf1b, Smo,
Tbx22, Lats1, Sfrp1, Braf, Prdm14, Six1, Mga, Olig1, Pou3f2, Jag2, Edn1, Dock7, Rara, Gsx1, Mtor, Tbr1, Tm2d3, Dll3, Pax3, Ascl1, Sptbn4, Runx2, Tcf3, Leo1, Tbx2,
Tbx5, Pitx1, Mir450b, Epop, Nfix, Dlx2, Psen2, Bcl11b, Zfp521, Lmo4, Gcm1, Fgfr3, Foxn4, Il4, Irf4, Tfap2c, Myod1, Stat3, Nkx2-2, Tbx3, Ets2, Fev, Apc2, Spn, Tenm4,
Nkx2-3, Cdc73, Mesp1, Foxc2, Tunar, Tbx1, Il7, Dhh, Il6, Arx, Psen1, Tgfb2, Tcra, Arhgef2, Pou1f1, Pax7, Ctsl, Gli3, Notch3, Nrg1, Slamf8, Gsc, Casz1, Fgf13, Pdpn,
Notch2, Lbx1, Ebf2, Smad5, Fezf2, Pax2, Ntrk3, Olig3, Rtf1, AW551984, Apc, Dmrt3, Rag2, Flvcr2, T, Tbx21, Nanog, Men1, Rab10, Olig2, Tbx10, Wt1, Ly9, Mnx1, Hoxa13

Identifier: GO:0045165
Parent terms: is a cellular developmental process; part of cell differentiation
Child terms with annotated genes: cell fate specification (98); cell fate determination (41); inner cell mass cell fate commitment (3); trophectodermal cell fate commitment (1); osteoblast fate commitment (6); B cell lineage commitment (6); T cell lineage commitment (31); neuroblast fate commitment (1); mesenchymal cell fate commitment (1); skeletal muscle satellite cell commitment (1); glial cell fate commitment (18); eosinophil fate commitment (2); muscle cell fate commitment (13); cell-cell signaling involved in cell fate commitment (3); myoblast fate commitment (4); neuron fate commitment (80); stem cell fate commitment (7); asymmetric neuroblast division (6); cell fate commitment involved in pattern specification (9); cell fate commitment involved in formation of primary germ layer (24); cardiac cell fate commitment (13); epithelial cell fate commitment (17)
